# familial partial lipodystrophy type 2

Organism: Rattus norvegicus
Source: Alliance of Genome Resources disease annotations
Evidence codes: IEA electronic annotation

A familial partial lipodystrophy characterized by autosomal dominant inheritance of loss of subcutaneous fat from the limbs and trunk that has material basis in mutation in the LMNA gene on chromosome 1q21.

Associated genes (3):
- Lmnb2 (lamin B2): implicated via orthology, IEA based on LamC (Dme)
- Lmnb1 (lamin B1): implicated via orthology, IEA based on LamC (Dme)
- Lmna (lamin A/C): implicated via orthology, IEA based on LMNA (Hsa), LamC (Dme)

Identifier: DOID:0070202
Synonyms: Dunnigan syndrome; familial lipodystrophy of limbs and lower trunk; familial partial lipodystrophy Dunnigan type; FPLD2; partial lipodystrophy, Dunnigan
Parent terms: is a familial partial lipodystrophy; is a autosomal dominant disease; is a Laminopathies
